microRNA set: hydroxyproline transport (GO:0034589)
Species: Homo sapiens
Database: miEAA, GO Annotations indirect mature

microRNAs (29):
hsa-let-7b-5p hsa-miR-124-3p hsa-miR-128-3p hsa-miR-1284 hsa-miR-140-3p hsa-miR-192-5p hsa-miR-215-5p hsa-miR-216a-3p hsa-miR-3138 hsa-miR-329-3p hsa-miR-335-5p hsa-miR-3619-3p hsa-miR-362-3p hsa-miR-3681-3p hsa-miR-3941 hsa-miR-448 hsa-miR-4643 hsa-miR-4731-3p hsa-miR-4776-5p hsa-miR-4786-5p hsa-miR-4789-5p hsa-miR-4800-5p hsa-miR-4801 hsa-miR-484 hsa-miR-603
hsa-miR-615-3p hsa-miR-7114-5p hsa-miR-7974 hsa-miR-8485
